microRNA set: regulation of ventricular cardiac muscle cell membrane repolarization (GO:0060307)
Species: Mus musculus
Database: miEAA, GO Annotations indirect mature

microRNAs (34):
mmu-miR-124-3p, mmu-miR-144-3p, mmu-miR-149-5p, mmu-miR-15a-5p, mmu-miR-16-1-3p, mmu-miR-17-5p, mmu-miR-181a-5p, mmu-miR-19b-3p, mmu-miR-1a-3p, mmu-miR-206-3p, mmu-miR-222-3p, mmu-miR-223-3p, mmu-miR-26a-5p, mmu-miR-297a-5p, mmu-miR-301b-3p, mmu-miR-324-3p, mmu-miR-34b-5p, mmu-miR-365-3p, mmu-miR-425-5p, mmu-miR-466d-5p, mmu-miR-466f-3p, mmu-miR-466i-5p, mmu-miR-466k, mmu-miR-466l-5p, mmu-miR-466q,
mmu-miR-467f, mmu-miR-503-3p, mmu-miR-541-5p, mmu-miR-669c-3p, mmu-miR-672-3p, mmu-miR-7212-3p, mmu-miR-7b-5p, mmu-miR-8118, mmu-miR-9-5p
